FARAGE
Homo sapiens, Harmonizome dataset COSMIC Cell Line Gene CNV Profiles

disease: non-Hodgkins lymphoma (Cell Line Ontology, CLO_0002997)

Set type: cell line
Association: gene-cell line associations by copy number variation of gene across cell lines
Measurement: copy number variation by microarray

Low copy number (5):
FBXO11 MSH6 FAM30A LINC00226 ADAM6
